Organism: Candida albicans SC5314
Source: Gene Ontology annotations
Aspect: biological process
Evidence codes: IBA biological aspect of ancestor

Genes annotated directly (1):
- CAALFM_C600660CA (uncharacterized protein): involved in, IBA

GO term: negative regulation of Arp2/3 complex-mediated actin nucleation
Any process that stops, prevents, or reduces the frequency, rate or extent of actin nucleation mediated by the Arp2/3 complex and interacting proteins.
Identifier: GO:0034316
Parent terms: is a regulation of Arp2/3 complex-mediated actin nucleation; is a negative regulation of actin nucleation
Regulates: negatively regulates Arp2/3 complex-mediated actin nucleation
